Organism: Homo sapiens
Source: ChEA3 tissue library, heart
Content: genes co-expressed with the factor in samples of this tissue

Co-expressed genes (300):
PMS2P2, AC004386.4, RP11-540D14.8, SDR42E2, RP11-154D6.2, AC104389.1, PMS2P7, RPL7AP64, RP11-618P17.4, ANKRD34A, RP11-628J14.1, CCDC134, UBTFL11, NEK8, RFESD, HIGD2B, ST20-MTHFS, CTD-2192J16.24, C12orf57, PCNX2, CTC-454I21.3, SMIM11B, H2BC15, UST, RBM14-RBM4,
EIF4A2, SLC60A2P1, GDF9, SEMA4A, KLHL35, RP11-358L22.2, LNP1, UBTFL9, CSKMT, ACTL10, IL23A, RNF43, PMS2P1, RP11-114H7.1, HNRNPA1P12, SLC9B1, GBP1P1, HMGN1P14, UBAP2, NAP1L5, DBP, TMEM253, H2BC6, ABCB5, METTL14,
TUBA5P, IGKV3D-15, CDNF, CTD-2554C21.1, PPM1N, RPL7P9, PXT1, RANBP1, ZBED8, U91328.2, ZSCAN23, MISP, ZNF547, CCDC142, RBMX, ELL2P1, AC003682.17, B9D1, CHUK, RP11-43P5.1, AC004980.7, SNHG32, RHOXF2B, MTHFD2P1, CHST8,
CDPF1, SLC35G6, SNHG33, CCT6B, AC074367.1, RP11-578F21.6, CYB5D2, DNAJB5P1, C10orf62, PUS1, RP4-613B23.5, ACTG1P24, RP11-497H16.8, FDXACB1, RP11-108F13.2, AC006033.22, RAD51AP2, PLA2G12AP1, PTPRR, ISCA2P1, NOP58, OR52W1, HNRNPA1P73, RP11-460G11.2, TIMM9P3,
FBXO47, UBE2MP1, HSD17B7P2, CCNJP1, RP11-701H24.9, GMCL1P2, CTD-2544L4.1, SLU7, UBTFL3, ALOX12P1, SUPT20HL2, IL32, ZNF628, TNFSF9, RP11-354K4.1, NAP1L1P2, PGAM1P3, DKC1, RPL10P5, RP11-751K21.1, CLIC4P1, WBP1, KB-67B5.12, GPS2P2, TRO,
SDHCP1, SLC46A2, GAPDHP68, CT476828.20, RP11-792A8.1, RP11-382B18.3, DBF4P1, HSD17B7, UBTFL6, CTD-2102P23.1, RP11-403I13.10, RP11-277P12.6, AC003002.6, MRPL37P1, RP11-688H10.1, CDKL1, CXorf65, MRPL55, CCDC163, C17orf67, RP11-478C6.1, PSG2, IHO1, RPS7P4, RPL24P7,
RP11-480G7.2, UBQLN3, HTATSF1P1, IP6K2, RLN1, TPM3P7, TTLL9, GUCY1B2, ASS1P2, C19orf81, RP11-449L13.2, RP11-293B7.1, RP11-193H5.8, TMEM185AP1, ZNF890P, MAGED4, RPL21P8, CD3G, DDX39B, CHST5, TAF1L, P2RY13, SEPTIN1, AC104389.2, XRCC6P2,
RP11-181D18.4, CMB9-22P13.1, PMS2P4, C11orf91, SMIM17, MTND5P12, AC003973.1, P2RY12, SEPTIN7P9, CCNK, ARIH2OS, CTC-360J11.4, TOR2A, CCAR1, SHF, ADRB2, POP4, BLTP3A, ZC2HC1C, SLC16A14, TRIM67, IL5RA, NXNL1, DNAJC17, TRMT10A,
HES1, H2BC8, LIMS4, H4C9, ATF4P4, NUTM2HP, AL590762.11, ZNF324B, PTGES3L-AARSD1, RPL7AP60, CFHR2, PABIR3, AD000671.6, KRT10-AS1, HOXD1, AGTR2, CTD-2006C1.10, SCUBE2, SETP5, ZNF599, EPB42, ABCG5, SCRT1, EIF1AX, NDUFA2,
RP11-54D18.2, CTD-2006C1.13, ATRAID, ZNF586, H2BC27P, FCRLB, C2, CNR2, RP11-564A8.4, GPR21, CYP3A7-CYP3A51P, MS4A10, COG8, GAPDHP69, AC010522.1, ZNRD2, MSMP, RP11-665C16.1, QRICH1, RP5-1049N15.2, GPR85, BIN3, CATIP, RPS4XP6, MS4A3,
RP11-572F4.1, EMX2, GRID2IP, BOLA1, TTC39C, TASL, MINDY4, NTN5, C9orf43, RPL12P12, CCDC89, RPL14P1, CCNB3, H3C10, SLC23A1, HYAL3, MRPS28, SPATA1, CLDND2, NUDT13, C2CD4B, NCF1B, RP11-302B13.1, RETN, DNAI7,
MTCO3P11, AL590235.1, AHSP, ZFAND1, ZNF887P, SPHAR, DEFA4, TNFSF13B, RP11-475E11.9, HELZ2, CH17-270A2.2, LPXN, ERICH6B, SPRTN, RP11-201K10.3, RCC1, VSIG8, CTD-2290C23.1, RP11-292B8.2, PPFIA3, TMEM239, H4C16, SUGP1, U2AF1L4, CEP83

Transcription factor: ETV2 (ETS variant transcription factor 2)
